Organism: Homo sapiens
Source: Rat Genome Database disease ontology annotations
Evidence codes: EXP inferred from experiment; IAGP association of genotype and phenotype; IMP mutant phenotype; ISO sequence orthology

Genes annotated directly (20):
- ACE (angiotensin I converting enzyme): treatment, IMP PMID:18339134
- ALPL (alkaline phosphatase, biomineralization associated): IAGP from ClinVar PMID:15135428
- EGLN1 (egl-9 family hypoxia inducible factor 1): IAGP PMID:16407130; IAGP PMID:21828119; IAGP PMID:21933857; 2 more
- EPAS1 (endothelial PAS domain protein 1): IAGP PMID:18650473 | susceptibility, IAGP PMID:25792003
- EPOR (erythropoietin receptor): EXP from CTD PMID:16484586; IMP PMID:11158582; ISO PMID:27587253; 1 more
- FBN1 (fibrillin 1): IAGP from ClinVar PMID:25741868
- GATA1 (GATA binding protein 1): ISO PMID:27587253
- GH1 (growth hormone 1): EXP from CTD PMID:15161484
- HBA1 (hemoglobin subunit alpha 1): EXP from CTD PMID:1634355; IAGP from ClinVar PMID:2227935
- HBA2 (hemoglobin subunit alpha 2): IAGP from ClinVar
- HBB (hemoglobin subunit beta): EXP from CTD PMID:1117598; IAGP from ClinVar; IAGP from ClinVar PMID:10722117; 4 more
- JAK2 (Janus kinase 2): EXP from CTD PMID:17267906; ISO PMID:15793561; ISO PMID:19413997
- MED12 (mediator complex subunit 12): IAGP from ClinVar PMID:25741868
- MYRF (myelin regulatory factor): IAGP from ClinVar PMID:25741868
- NF1 (neurofibromin 1): IAGP from ClinVar PMID:10712197
- PROC (protein C, inactivator of coagulation factors Va and VIIIa): IAGP from ClinVar PMID:25741868
- SERPINE1 (serpin family E member 1): ISO PMID:9405184
- SH2B3 (SH2B adaptor protein 3): IAGP from ClinVar; IAGP from ClinVar PMID:25741868
- SLC30A10 (solute carrier family 30 member 10): EXP from CTD PMID:22926781
- VHL (von Hippel-Lindau tumor suppressor): IAGP from ClinVar PMID:15642680; IAGP PMID:16210343

Further genes annotated to more specific terms (14):
GSR LOC107133510 GLRA2 LOC106099062 IFNA2 BPGM CD36 GSTM1 EPO LOC107303340 BCL2L1 FBLN2 HFE ELANE

Disease: polycythemia
A bone marrow disease characterized by an increased number of red blood cells in the bloodstream resulting in thicker blood and reduced blood flow.
Identifier: DOID:8432
Synonyms: erythrocythemia; erythrocytoses; Erythrocytosis; polycythemias
Parent terms: is a bone marrow disease; is a hematopoietic system disease
Child terms with annotated genes: hypermanganesemia with dystonia 1 (1); primary polycythemia (23)
